Gene list: TTLL7
Species: Homo sapiens
Database: Harmonizome dataset Pathway Commons Protein-Protein Interactions
Description: tubulin tyrosine ligase-like family member 7.  (NCBI Entrez Gene Database, 79739)
Link: http://www.ncbi.nlm.nih.gov/gene/79739
Set type: interacting protein
Association: protein-protein associations from low-throughput or high-throughput protein-protein interaction data
Measurement: association by data aggregation

Genes (93):
- PSMD4 (proteasome 26S subunit ubiquitin receptor, non-ATPase 4)
- TMA7 (translation machinery associated 7 homolog)
- RPL22 (ribosomal protein L22)
- CCDC28A (coiled-coil domain containing 28A)
- RPL29 (ribosomal protein L29)
- RPL23A (ribosomal protein L23a)
- CCNG1 (cyclin G1)
- VCY (variable charge Y-linked)
- MSL3 (MSL complex subunit 3)
- SPACA9 (sperm acrosome associated 9)
- RPL30 (ribosomal protein L30)
- DRAP1 (DR1 associated protein 1)
- OTUD6B (OTU deubiquitinase 6B)
- DDX55 (DEAD-box helicase 55)
- CYREN (cell cycle regulator of NHEJ)
- CALU (calumenin)
- IPPK (inositol-pentakisphosphate 2-kinase)
- PPP2R3B (protein phosphatase 2 regulatory subunit B''beta)
- APP (amyloid beta precursor protein)
- PIN4 (peptidylprolyl cis/trans isomerase, NIMA-interacting 4)
- GLIPR2 (GLI pathogenesis related 2)
- EBAG9 (estrogen receptor binding site associated antigen 9)
- PDAP1 (PDGFA associated protein 1)
- PPARG (peroxisome proliferator activated receptor gamma)
- GCC1 (GRIP and coiled-coil domain containing 1)
- SLAIN2 (SLAIN family member 2)
- HMGB2 (high mobility group box 2)
- NOPCHAP1 (NOP protein chaperone 1)
- SPANXN4 (SPANX family member N4)
- TBC1D22B (TBC1 domain family member 22B)
- MAPKAPK3 (MAPK activated protein kinase 3)
- RPS28 (ribosomal protein S28)
- VRK1 (VRK serine/threonine kinase 1)
- SART3 (spliceosome associated factor 3, U4/U6 recycling protein)
- INTS3 (integrator complex subunit 3)
- KANSL2 (KAT8 regulatory NSL complex subunit 2)
- ZNF239 (zinc finger protein 239)
- TRIM44 (TRIM family member 44)
- DYNC1I1 (dynein cytoplasmic 1 intermediate chain 1)
- DENND6B (DENN domain containing 6B)
- AMMECR1L (AMMECR1 like)
- IFRD2 (interferon related developmental regulator 2)
- KDM4D (lysine demethylase 4D)
- PRR15 (proline rich 15)
- EHHADH (enoyl-CoA hydratase and 3-hydroxyacyl CoA dehydrogenase)
- HMGN3 (high mobility group nucleosomal binding domain 3)
- EPB41L4A (erythrocyte membrane protein band 4.1 like 4A)
- SRSF9 (serine and arginine rich splicing factor 9)
- NCBP3 (nuclear cap binding subunit 3)
- NOP16 (NOP16 nucleolar protein)
- HRAS (HRas proto-oncogene, GTPase)
- NR4A1 (nuclear receptor subfamily 4 group A member 1)
- C1orf35 (chromosome 1 open reading frame 35)
- HYCC2 (hyccin PI4KA lipid kinase complex subunit 2)
- CUL4B (cullin 4B)
- DUX3 (double homeobox 3)
- TMEM252 (transmembrane protein 252)
- CCNB3 (cyclin B3)
- SRP19 (signal recognition particle 19)
- C8orf33 (chromosome 8 open reading frame 33)
- SUPT16H (SPT16 homolog, facilitates chromatin remodeling subunit)
- RPL39L (ribosomal protein L39 like)
- WDR5 (WD repeat domain 5)
- SPC24 (SPC24 component of NDC80 kinetochore complex)
- ASXL1 (ASXL transcriptional regulator 1)
- SPRR4 (small proline rich protein 4)
- UBD (ubiquitin like modifier D)
- FOS (Fos proto-oncogene, AP-1 transcription factor subunit)
- NOC2L (NOC2 like nucleolar associated transcriptional repressor)
- CTTN (cortactin)
- SERTAD1 (SERTA domain containing 1)
- KLF3 (KLF transcription factor 3)
- TERF1 (telomeric repeat binding factor 1)
- DEXI (Dexi homolog)
- POLB (DNA polymerase beta)
- DNAJC8 (DnaJ heat shock protein family (Hsp40) member C8)
- EIF1AY (eukaryotic translation initiation factor 1A Y-linked)
- RABEPK (Rab9 effector protein with kelch motifs)
- PCLO (piccolo presynaptic cytomatrix protein)
- CLIP4 (CAP-Gly domain containing linker protein family member 4)
- GARIN6 (golgi associated RAB2 interactor family member 6)
- NOL7 (nucleolar protein 7)
- SRSF5 (serine and arginine rich splicing factor 5)
- ELOF1 (elongation factor 1)
- MAPKAPK5 (MAPK activated protein kinase 5)
- RAD51AP1 (RAD51 associated protein 1)
- AURKA (aurora kinase A)
- FGF12 (fibroblast growth factor 12)
- CNOT8 (CCR4-NOT transcription complex subunit 8)
- UBE2S (ubiquitin conjugating enzyme E2 S)
- CSNK2A2 (casein kinase 2 alpha 2)
- ANAPC15 (anaphase promoting complex subunit 15)
- MAP2 (microtubule associated protein 2)
